Disease: congenital disorder of glycosylation type I
Species: Danio rerio
Database: Alliance of Genome Resources disease annotations
Description: A congenital disorder of glycosylation characterized by under-glycosylated serum glycoproteins.
Identifier: DOID:0050570
Synonyms: congenital disorder of glycosylation type 1
Parent terms: is a congenital disorder of glycosylation
Child terms with annotated genes: developmental and epileptic encephalopathy 36 (1); congenital disorder of glycosylation Ia (6); congenital disorder of glycosylation Iaa (1); congenital disorder of glycosylation Ib (1); congenital disorder of glycosylation Ic (1); congenital disorder of glycosylation Id (1); congenital disorder of glycosylation Ie (1); congenital disorder of glycosylation If (2); congenital disorder of glycosylation Ig (1); congenital disorder of glycosylation Ih (1); congenital disorder of glycosylation Ii (1); congenital disorder of glycosylation Ij (1); congenital disorder of glycosylation Ik (1); congenital disorder of glycosylation Il (1); congenital disorder of glycosylation Im (1); congenital disorder of glycosylation In (1); congenital disorder of glycosylation Ip (1); congenital disorder of glycosylation Iq (1); congenital disorder of glycosylation Ir (1); congenital disorder of glycosylation It (2); congenital disorder of glycosylation Iu (1); congenital disorder of glycosylation Iw (1); congenital disorder of glycosylation Ix (1); congenital disorder of glycosylation Iy (1); congenital disorder of glycosylation Icc (1)
Evidence codes: IC inferred by curator; IEA electronic annotation; TAS traceable author statement

Associated genes (14):
- alg1 (ALG1 chitobiosyldiphosphodolichol beta-mannosyltransferase): implicated via orthology, IEA based on ALG1 (Sce)
- alg12 (ALG12 alpha-1,6-mannosyltransferase): implicated via orthology, IEA based on ALG12 (Sce)
- alg5 (ALG5 dolichyl-phosphate beta-glucosyltransferase): implicated via orthology, IEA based on ALG5 (Sce)
- alg6 (ALG6 alpha-1,3-glucosyltransferase): implicated via orthology, IEA based on ALG6 (Sce)
- alg8 (ALG8 alpha-1,3-glucosyltransferase): implicated via orthology, IEA based on ALG8 (Sce)
- alg9 (ALG9 alpha-1,2-mannosyltransferase): implicated via orthology, IEA based on ALG9 (Sce)
- dhrsx (dehydrogenase/reductase X-linked): implicated via orthology, IEA based on DHRSX (Hsa)
- dolk (dolichol kinase): implicated via orthology, IEA based on SEC59 (Sce)
- dpm1 (dolichyl-phosphate mannosyltransferase subunit 1, catalytic): implicated, IC PMID:26729507
- dpm3 (dolichyl-phosphate mannosyltransferase subunit 3, regulatory): implicated via orthology, IEA based on DPM3 (Hsa)
- man2b2 (mannosidase, alpha, class 2B, member 2): implicated via orthology, IEA based on MAN2B2 (Hsa)
- mpi (mannose phosphate isomerase): implicated, TAS PMID:22899857; TAS PMID:31016744 | implicated via orthology, IEA based on Mpi (Mmu)
- pmm2 (phosphomannomutase 2): implicated, TAS PMID:22956764 | implicated via orthology, IEA based on Pmm2 (Dme), Pmm2 (Mmu)
- srd5a3 (steroid 5 alpha-reductase 3): implicated via orthology, IEA based on DFG10 (Sce)

Further genes annotated to more specific terms (22):
- igfals (insulin like growth factor binding protein, acid labile subunit)
- stt3a (STT3 oligosaccharyltransferase complex catalytic subunit A)
- rft1 (RFT1 homolog)
- igfbp3 (insulin like growth factor binding protein 3)
- dpm2 (dolichyl-phosphate mannosyltransferase subunit 2, regulatory)
- alg13 (ALG13 UDP-N-acetylglucosaminyltransferase subunit)
- alg11 (ALG11 alpha-1,2-mannosyltransferase)
- pgm5 (phosphoglucomutase 5)
- igf2b (insulin like growth factor 2b)
- ssr4 (signal sequence receptor, delta)
- dpagt1 (dolichyl-phosphate N-acetylglucosaminephosphotransferase 1)
- pgm1 (phosphoglucomutase 1)
- mpdu1b (mannose-P-dolichol utilization defect 1b)
- igf2a (insulin like growth factor 2a)
- alg2 (ALG2 alpha-1,3/1,6-mannosyltransferase)
- nus1 (NUS1 dehydrodolichyl diphosphate synthase subunit)
- mpdu1a (mannose-P-dolichol utilization defect 1a)
- stt3b (STT3 oligosaccharyltransferase complex catalytic subunit B)
- igf1 (insulin like growth factor 1)
- alg3 (ALG3 alpha-1,3- mannosyltransferase)
- ddost (dolichyl-diphosphooligosaccharide--protein glycosyltransferase non-catalytic subunit)
- magt1 (magnesium transporter 1)
